# Tetraparesis

Organism: Homo sapiens
Source: Human Phenotype Ontology gene annotations

Weakness of all four limbs.

Genes with this phenotype in their diseases (64):
- NAXE (NAD(P)HX epimerase): encephalopathy, progressive, early-onset, with brain edema and/or leukoencephalopathy, 1 (OMIM:617186, 2/6)
- TNFRSF11A (TNF receptor superfamily member 11a): Paget disease of bone 2, early-onset (OMIM:602080)
- UCHL1 (ubiquitin C-terminal hydrolase L1): early-onset progressive neurodegeneration-blindness-ataxia-spasticity syndrome (OMIM:615491)
- GALC (galactosylceramidase): Adult Krabbe disease (ORPHA:206448, very rare)
- ATP1A2 (ATPase Na+/K+ transporting subunit alpha 2): Alternating hemiplegia of childhood (ORPHA:2131, frequent)
- GTF3C3 (general transcription factor IIIC subunit 3): neurodevelopmental disorder with dysmorphic facies, brain anomalies, and seizures (OMIM:621201, 1/1)
- MT-ATP6 (mitochondrially encoded ATP synthase 6): Familial infantile bilateral striatal necrosis (ORPHA:225154, frequent)
- ADAR (adenosine deaminase RNA specific): Familial infantile bilateral striatal necrosis (ORPHA:225154, frequent)
- CARS2 (cysteinyl-tRNA synthetase 2, mitochondrial): Combined oxidative phosphorylation defect type 27 (ORPHA:477774, frequent); combined oxidative phosphorylation defect type 27 (OMIM:616672, 2/2)
- AIFM1 (apoptosis inducing factor mitochondria associated 1): spondyloepimetaphyseal dysplasia, Bieganski type (OMIM:300232, 4/4)
- TARDBP (TAR DNA binding protein): Frontotemporal dementia with motor neuron disease (ORPHA:275872, frequent)
- COL4A2 (collagen type IV alpha 2 chain): autosomal recessive brain small vessel disease 2B (OMIM:621414, 1/1)
- SQSTM1 (sequestosome 1): Frontotemporal dementia with motor neuron disease (ORPHA:275872, frequent)
- PPOX (protoporphyrinogen oxidase): Variegate porphyria (ORPHA:79473, frequent)
- AGTPBP1 (ATP/GTP binding carboxypeptidase 1): neurodegeneration, childhood-onset, with cerebellar atrophy (OMIM:618276, 5/13)
- C9orf72 (C9orf72-SMCR8 complex subunit): frontotemporal dementia and/or amyotrophic lateral sclerosis 1 (OMIM:105550)
- RRP12 (ribosomal RNA processing 12 homolog): Idiopathic Basal Ganglia Calcification 11 (OMIM:621452, 1/1)
- NEK1 (NIMA related kinase 1): amyotrophic lateral sclerosis, susceptibility to, 24 (OMIM:617892, 1/3)
- SLC1A2 (solute carrier family 1 member 2): developmental and epileptic encephalopathy, 41 (OMIM:617105, 1/3)
- HINT1 (histidine triad nucleotide binding protein 1): Autosomal recessive axonal neuropathy with neuromyotonia (ORPHA:324442, occasional)
- UGP2 (UDP-glucose pyrophosphorylase 2): developmental and epileptic encephalopathy, 83 (OMIM:618744, 4/17)
- LRP4 (LDL receptor related protein 4): sclerosteosis 2 (OMIM:614305)
- CHCHD10 (coiled-coil-helix-coiled-coil-helix domain containing 10): Frontotemporal dementia with motor neuron disease (ORPHA:275872, frequent)
- CACNA1A (calcium voltage-gated channel subunit alpha1 A): Alternating hemiplegia of childhood (ORPHA:2131, frequent)
- LIMS2 (LIM zinc finger domain containing 2): autosomal recessive limb-girdle muscular dystrophy type 2W (OMIM:616827)
- SLC19A3 (solute carrier family 19 member 3): biotin-responsive basal ganglia disease (OMIM:607483, 6/10); Infantile spasms-psychomotor retardation-progressive brain atrophy-basal ganglia disease syndrome (ORPHA:263410, frequent)
- NDUFS3 (NADH:ubiquinone oxidoreductase core subunit S3): mitochondrial complex I deficiency, nuclear type 8 (OMIM:618230)
- DNM1L (dynamin 1L): encephalopathy, lethal, due to defective mitochondrial peroxisomal fission 1 (OMIM:614388, 1/1)
- GBE1 (1,4-alpha-glucan branching enzyme 1): adult polyglucosan body disease (OMIM:263570)
- TMEM63B (transmembrane protein 63B): developmental and epileptic encephalopathy 118 (OMIM:621250, 10/10)
- NUP54 (nucleoporin 54): Familial infantile bilateral striatal necrosis (ORPHA:225154, frequent)
- NMNAT1 (nicotinamide nucleotide adenylyltransferase 1): spondyloepiphyseal dysplasia, sensorineural hearing loss, impaired intellectual development, and leber congenital amaurosis (OMIM:619260, 1/3)
- PDHX (pyruvate dehydrogenase complex component X): Pyruvate dehydrogenase E3-binding protein deficiency (ORPHA:255182, frequent)
- NUP62 (nucleoporin 62): Familial infantile bilateral striatal necrosis (ORPHA:225154, frequent)
- UNC13A (unc-13 homolog A): neurodevelopmental disorder with hypotonia, epilepsy, and absent speech (OMIM:621455, 1/2)
- MT-TL2 (mitochondrially encoded tRNA leucine 2 (CUN)): Alternating hemiplegia of childhood (ORPHA:2131, frequent)
- BSCL2 (BSCL2 lipid droplet biogenesis associated, seipin): Progressive encephalopathy-severe neurodegeneration-lipodystrophy syndrome (ORPHA:363400, occasional); severe neurodegenerative syndrome with lipodystrophy (OMIM:615924)
- LMNB1 (lamin B1): Adult-onset autosomal dominant leukodystrophy (ORPHA:99027, occasional)
- SLC25A10 (solute carrier family 25 member 10): mitochondrial DNA depletion syndrome 19 (OMIM:618972, 1/1)
- PNP (purine nucleoside phosphorylase): purine nucleoside phosphorylase deficiency (OMIM:613179)
- ARFGEF2 (ARF guanine nucleotide exchange factor 2): periventricular heterotopia with microcephaly, autosomal recessive (OMIM:608097)
- GTPBP1 (GTP binding protein 1): neurodevelopmental disorder with characteristic facial and ectodermal features and tetraparesis 1 (OMIM:620888, 3/3)
- TBK1 (TANK binding kinase 1): Frontotemporal dementia with motor neuron disease (ORPHA:275872, frequent)
- GAD1 (glutamate decarboxylase 1): developmental and epileptic encephalopathy 89 (OMIM:619124, 2/11)
- IFIH1 (interferon induced with helicase C domain 1): Aicardi-Goutieres syndrome 7 (OMIM:615846, 1/5)
- SLC1A3 (solute carrier family 1 member 3): Alternating hemiplegia of childhood (ORPHA:2131, frequent)
- FUS (FUS DNA/RNA binding protein): Frontotemporal dementia with motor neuron disease (ORPHA:275872, frequent)
- POLR3K (RNA polymerase III subunit K): leukodystrophy, hypomyelinating, 21 (OMIM:619310, 1/2)
- TUBB2B (tubulin beta 2B class IIb): complex cortical dysplasia with other brain malformations 7 (OMIM:610031, 3/4)
- VCP (valosin containing protein): inclusion body myopathy with Paget disease of bone and frontotemporal dementia type 1 (OMIM:167320, 1/1); Frontotemporal dementia with motor neuron disease (ORPHA:275872, frequent); frontotemporal dementia and/or amyotrophic lateral sclerosis 6 (OMIM:613954)
- ATP1A3 (ATPase Na+/K+ transporting subunit alpha 3): Alternating hemiplegia of childhood (ORPHA:2131, frequent)
- POLG (DNA polymerase gamma, catalytic subunit): mitochondrial DNA depletion syndrome 4a (OMIM:203700, 1/3)
- GJA1 (gap junction protein alpha 1): oculodentodigital dysplasia (OMIM:164200)
- PTPMT1 (protein tyrosine phosphatase mitochondrial 1): neurodevelopmental disorder with ataxia and brain abnormalities (OMIM:621199, 1/1)
- SCN2A (sodium voltage-gated channel alpha subunit 2): Alternating hemiplegia of childhood (ORPHA:2131, frequent)
- CA2 (carbonic anhydrase 2): Osteopetrosis with renal tubular acidosis (ORPHA:2785, very rare)
- RHOBTB2 (Rho related BTB domain containing 2): Alternating hemiplegia of childhood (ORPHA:2131, frequent)
- SARDH (sarcosine dehydrogenase): Sarcosinemia (ORPHA:3129, occasional)
- GTPBP2 (GTP binding protein 2): Jaberi-Elahi syndrome (OMIM:617988, 14/15)
- NEXMIF (neurite extension and migration factor): X-linked intellectual disability, Cantagrel type (ORPHA:85277, very frequent)
- NAA60 (N-alpha-acetyltransferase 60, NatF catalytic subunit): basal ganglia calcification, idiopathic, 9, autosomal recessive (OMIM:620786, 1/10)
- SLC2A1 (solute carrier family 2 member 1): Alternating hemiplegia of childhood (ORPHA:2131, frequent)
- COL4A1 (collagen type IV alpha 1 chain): brain small vessel disease 1 with or without ocular anomalies (OMIM:175780)
- LSM7 (LSM7 homolog, U6 small nuclear RNA and mRNA degradation associated): leukodystrophy and cerebellar atrophy (OMIM:621191, 1/1)

Further genes annotated to more specific terms (74):
SLC18A2, EARS2, NFU1, SDHD, ARX, PRDM8, OPA1, RERE, TBCE, STAMBP, SLC35A2, EXOSC8, LYRM7, AHDC1, PSEN1, SDHA, HSD17B10, KCNQ2, NOTCH3, EIF4A2, L2HGDH, ESAM, ATP6V1A, SMC1A, MRAP,
SOD1, AASS, LIPT2, AUH, MFSD2A, PHACTR1, PSAP, KCNJ6, MOCS1, APOE, GM2A, PRPS1, PRUNE1, ALG3, ALS2, TMEM222, ERLIN2, SDHAF1, FAR1, DYM, TRAPPC4, LIPT1, FBLN1, ATP5F1A, WDR62,
SOX4, STXBP1, RNU7-1, LMX1B, MED16, SDHB, PLA2G6, FA2H, EIF2S3, ABCD1, PSAT1, GUF1, COA8, PLP1, ELFN1, PAFAH1B1, REEP1, GSS, TNR, AFF3, SNAPC4, TACO1, INPP4A, MRM2

Identifier: HP:0002273
Synonyms: Quadriparesis
Parent terms: is a Tetraplegia/tetraparesis
Child terms with annotated genes: Spastic tetraparesis (81)
